Factor: Pth1r (parathyroid hormone 1 receptor)
Species: Mus musculus
Database: ChIP-Atlas target genes
Method: ChIP-seq peaks within 5 kb of the transcription start site, averaged over public experiments; at most 1,000 genes are listed

Genes ranked by mean peak score (10):
- Tmem125 (transmembrane protein 125)
- Cldn34d (claudin 34D)
- Brox (BRO1 domain and CAAX motif containing)
- Aida (axin interactor, dorsalization associated)
- Tcstv3 (2 cell stage variable group member 3)
- Sorbs1 (sorbin and SH3 domain containing 1)
- Ubqln5 (ubiquilin 5)
- Ulbp3 (UL16 binding protein 3)
- Duxf4 (double homeobox family member 4)
- Zfp521 (zinc finger protein 521)
